# CDP-alcohol phosphatidyltransferase activity (GO:0017169)

Organism: Caenorhabditis elegans
Source: WormEnrichr library Coexpression Predicted GO Molecular Function 2018
Set type: genes predicted for the term from their co-expression with genes already linked to it

Genes (163):
abce-1, acl-6, app-1, asb-1, C06A6.4, C17G10.1, C27D9.1, cars-1, cdc-48.1, cdc-48.2, ced-3, ced-7, cgh-1, cgt-3, chk-2, chs-1, clh-5, cpar-1, cpb-3, cpl-1, cra-1, csr-1, cul-3, cye-1, cyld-1,
dhhc-7, dhhc-8, dro-1, drp-1, dyci-1, egg-4, egg-5, eif-2A, eif-2alpha, eif-3.C, eif-3.D, elo-1, elo-3, erfa-1, erfa-3, fars-1, gla-3, gld-1, gld-3, gld-4, glp-1, gmps-1, gsy-1, gtbp-1, haf-3,
hcp-3, hmg-12, hmt-1, hsp-1, hsp-6, ife-3, ima-1, ima-2, imb-2, imb-3, inx-8, ivd-1, K04C1.5, K12D12.5, kat-1, kca-1, kdin-1, klp-15, klp-16, klp-18, klp-7, lin-41, lis-1, map-2, marc-3,
marc-6, mct-5, mdt-17, mex-1, mex-5, mogs-1, mre-11, mrp-4, mrp-7, msh-2, msh-6, mut-7, natc-1, nmrk-1, npp-14, npp-9, nprt-1, nsun-2, nte-1, nuo-5, ola-1, oma-2, orc-1, pam-1, par-3,
par-4, pas-4, pas-7, pbs-6, perm-1, pgap-1, pitr-1, pod-1, pold-1, pph-5, ppw-1, prg-1, prmt-1, psme-4, ptc-1, puf-3, puf-8, qns-1, R03G8.6, rbg-3, rga-3, ribo-1, rme-2, rnp-8, rpn-1,
rpn-11, rpn-2, rskn-1, sart-3, sdha-2, sel-10, sep-1, skih-2, slfl-5, sqv-4, srp-7, T04A8.7, T10F2.2, tars-1, tbcd-1, tcc-1, tsn-1, uba-1, uba-2, ubc-15, ufd-3, usp-5, usp28, vha-7, vps-26,
vps-35, W06E11.1, wago-1, wee-1.3, wrn-1, xpd-1, xpo-3, Y54E10A.6, Y57A10A.31, zfr-1, zipt-7.1, ZK973.1, zyg-11
